Transcription factor: ZNF623 (zinc finger protein 623)
Species: Homo sapiens
Database: ChEA3, GTEx co-expression library
Content: the 300 genes whose expression follows the factor's most closely across GTEx samples

Co-expressed genes (300):
MED1, ZSCAN20, AP4E1, ZNF501, ZNF283, ZNF526, ZNF225, CASP8AP2, MTX3, WDCP, POMK, ZNF221, ZNF322, ZNF134, TRIM32, HEATR6, SMG8, DDX6, ZNF699, ZSCAN22, ZNF573, POLH, ZNF45, CHAMP1, ZNF619,
PALB2, PCDHGA7, SMCR8, ALKBH8, AASDH, PCDHGB4, ICE1, UTP25, VIRMA, STAG1, ANAPC1, ZSCAN21, ZNF416, ZFP64, PCDHGA11, FBXO22, PRIMPOL, ZBTB6, ALG11, PUS7L, NOM1, ZNF879, METTL13, ASCC3, PARS2,
AIRIM, SLC7A6OS, ZNF84, ZNF805, ZCCHC4, RAD50, GTF3C4, YY2, RBM27, ZSCAN23, THAP1, TRPM7, UPF2, FERRY3, ZNF264, GTF2H1, PCDHGB3, ZBTB38, KLHL9, DNAJC9, SHQ1, TNPO3, ZNF770, ZNF70, RIOK2,
CDC23, ZNF845, ERCC6, HOXC8, PGBD4, CWC22, ZNF420, PRKDC, ZNF234, ZNF81, ZNF354C, RPRD2, RAB3GAP1, ZXDA, GOPC, RHBDD1, ZNF79, SART3, ZBTB24, HEATR1, LATS1, BAZ1B, ZZZ3, SNRNP48, CTCF,
RNF111, TAS2R5, KRR1, ZNF790, EMC1, ZNF557, CENPBD1P, TAF2, ABRAXAS2, TGS1, SHPRH, TAF1A, JRKL, FAM156B, APOOL, UBE4A, ZCCHC9, KTN1-AS1, ZNF383, EPRS1, GTF3C3, YARS2, FAM133B, KNOP1, TRMT5,
UTP23, ZNF696, ZNF485, DNAJC13, ZNF132, RIMOC1, MFAP1, UBE3C, ZNF284, EPG5, EEA1, ZNF17, ZNF654, ZNF543, SPTY2D1, PBRM1, NOL11, DNAAF10, PCDHGA6, MCPH1, DCAF17, GPATCH1, ALG10B, ZNF32-AS2, ZNF71,
USP34, PTPN14, GEMIN5, SMG1, ZNF28, SIKE1, ZNF778, ZNF852, UTP14A, TSR1, PURA, PTCD2, RNASEH1, MTREX, FBXO11, DHX33, RBBP5, CHML, KBTBD4, ZNF891, MED17, METTL15, PRDM4, PSMD5, HMGXB4,
ZNF180, ZKSCAN5, MTERF1, SLC16A1-AS1, UTP20, ZBTB12, BCL9L, FRMD6, BCDIN3D, BOD1L1, DHX29, MBTPS2, ERCC4, TRMT61B, ZNF527, GAS6-DT, METTL18, TRAM2, NUFIP1, WDR89, INTS2, TBCCD1, NOL8, PAXIP1-AS2, PROKR1,
ATF1, PEX12, ASXL2, ANKRD28, HCG11, ZNF550, SOCS5, POLR2B, NAA15, ULBP1, KLHL28, JRK, ARSK, ZNF16, EIF3A, OBI1, PCDHGA8, TRIM56, HOXC6, POLR3D, GTF2H3, ASB7, COA7, ZNF197, MOCS3,
ZNF674, EIF2AK4, TAF1B, SCAF11, TAF1, NCOR1, PPP2R5E, SETD2, ZNF155, TRIM44, ZNF286A, ZNF407, UBXN7, PDS5A, LNCTAM34A, SNAI2, HOXA10-AS, TMEM9B-AS1, METTL16, COX10-DT, ZC3HAV1L, WDR3, LRP12, POGLUT2, ZNF567,
POLR1F, WASHC2C, LINC00630, SLX4IP, INO80, MTDH, HOXC-AS2, RAD1, NSD1, XPC, ORC5, PROX2, ANKRD17, IGF2R, ZBTB11, METTL2A, ZFP30, FCF1, ZNF765, ZNF227, MGA, WDR36, YTHDF3, GNB4, HMGN4,
RAB3GAP2, PARG, PRMT5, SLC30A6, CRNKL1, TTC27, CD109, TICAM2, POP1, ABRAXAS1, IGF2BP3, RSL1D1, GPATCH8, EDA2R, ZNF518B, RECQL, SAAL1, NANP, MORC2, YME1L1, TRIAP1, CYB5R5, NCBP1, TRIP11, WAPL
